Gene set: SOCS2
Species: Homo sapiens
Database: Harmonizome dataset Pathway Commons Protein-Protein Interactions
Description: suppressor of cytokine signaling 2. This gene encodes a member of the suppressor of cytokine signaling (SOCS) family. SOCS family members are cytokine-inducible negative regulators of cytokine receptor signaling via the Janus kinase/signal transducer and activation of transcription pathway (the JAK/STAT pathway). SOCS family proteins interact with major molecules of signaling complexes to block further signal transduction, in part, by proteasomal depletion of receptors or signal-transducing proteins via ubiquitination. The expression of this gene can be induced by a subset of cytokines, including erythropoietin, GM-CSF, IL10, interferon (IFN)-gamma and by cytokine receptors such as growth horomone receptor. The protein encoded by this gene interacts with the cytoplasmic domain of insulin-like growth factor-1 receptor (IGF1R) and is thought to be involved in the regulation of IGF1R mediated cell signaling. This gene has pseudogenes on chromosomes 20 and 22. Alternative splicing results in multiple transcript variants. [provided by RefSeq, Jul 2012] (NCBI Entrez Gene Database, 8835)
Link: http://www.ncbi.nlm.nih.gov/gene/8835
Set type: interacting protein
Association: protein-protein associations from low-throughput or high-throughput protein-protein interaction data
Measurement: association by data aggregation

Genes (26):
ARFIP2, BMI1, CCNC, CUL5, ELOB, ELOC, EPOR, FLT3, GHR, IGF1R, INSR, JAK1, JAK2, KIT, LCK, MET, PLA2G1B, PRLR, PTK2, PTK2B, RNF7, RYBP, SOCS1, SOCS3, TPD52,
UBC
